Organism: Saccharomyces cerevisiae
Source: YeastEnrichr library KEGG 2019
Set type: genes taking part in a curated pathway

Genes (85):
- CBC2 (nuclear cap-binding protein subunit CBC2)
- CCA1 (tRNA adenylyltransferase)
- CDC33 (translation initiation factor eIF4E)
- CRM1 (exportin CRM1)
- FAL1 (ATP-dependent RNA helicase FAL1)
- FUN12 (translation initiation factor eIF5B)
- GCD1 (translation initiation factor eIF2B subunit gamma)
- GCD11 (translation initiation factor eIF2 subunit gamma)
- GCD2 (translation initiation factor eIF2B subunit delta)
- GCD6 (translation initiation factor eIF2B catalytic subunit epsilon)
- GCD7 (translation initiation factor eIF2B subunit beta)
- GCN3 (translation initiation factor eIF2B subunit alpha)
- GLE2 (RNA export factor GLE2)
- GSP1 (Ran GTPase GSP1)
- GSP2 (Ran GTPase GSP2)
- HCR1 (translation initiation factor eIF3 core subunit j)
- HSL7 (protein arginine N-methyltransferase)
- KAP95 (karyopherin beta)
- KRE28 (Kre28p)
- LOS1 (Ran GTPase-binding protein LOS1)
- MEX67 (Mex67p)
- MLP1 (Mlp1p)
- MLP2 (Mlp2p)
- MSN5 (karyopherin MSN5)
- MTR2 (Mtr2p)
- NAM7 (ATP-dependent RNA helicase NAM7)
- NDC1 (Ndc1p)
- NIC96 (linker nucleoporin NIC96)
- NIP1 (translation initiation factor eIF3 core subunit c)
- NMD2 (Nmd2p)
- NMD3 (ribosome-binding protein NMD3)
- NSP1 (FG-nucleoporin NSP1)
- NUP100 (FG-nucleoporin NUP100)
- NUP116 (FG-nucleoporin NUP116)
- NUP120 (Nup120p)
- NUP133 (Nup133p)
- NUP157 (Nup157p)
- NUP170 (Nup170p)
- NUP188 (Nup188p)
- NUP192 (Nup192p)
- NUP49 (FG-nucleoporin NUP49)
- NUP53 (FG-nucleoporin NUP53)
- NUP57 (FG-nucleoporin NUP57)
- NUP84 (Nup84p)
- NUP85 (Nup85p)
- PAB1 (polyadenylate-binding protein)
- POP1 (ribonuclease P/MRP protein subunit POP1)
- POP3 (Pop3p)
- POP4 (RNase P/RNase MRP complex subunit)
- POP5 (RNA-binding protein POP5)
- POP6 (ribonuclease P/MRP protein subunit POP6)
- POP7 (ribonuclease P/MRP protein subunit POP7)
- POP8 (ribonuclease P)
- PRT1 (translation initiation factor eIF3 core subunit b)
- RNA1 (GTPase-activating protein RNA1)
- RPG1 (translation initiation factor eIF3 core subunit a)
- RPM2 (ribonuclease P)
- RPP1 (RNA-binding RNA processing protein RPP1)
- RPR2 (ribonuclease P protein subunit RPR2)
- SEC13 (GTPase-activating protein SEC13)
- SEH1 (Seh1p)
- SMT3 (SUMO family protein SMT3)
- STO1 (Sto1p)
- SUB2 (ATP-dependent RNA helicase SUB2)
- SUI1 (translation initiation factor eIF1)
- SUI2 (translation initiation factor eIF2 subunit alpha)
- SUI3 (translation initiation factor eIF2 subunit beta)
- TEF1 (translation elongation factor EF-1 alpha)
- TEF2 (translation elongation factor EF-1 alpha)
- TEX1 (Tex1p)
- TGS1 (RNA methyltransferase)
- THO2 (Tho2p)
- TIF1 (translation initiation factor eIF4A)
- TIF11 (translation initiation complex factor eIF1A)
- TIF2 (translation initiation factor eIF4A)
- TIF3 (Tif3p)
- TIF34 (translation initiation factor eIF3 subunit i)
- TIF35 (translation initiation factor eIF3 core subunit g)
- TIF4631 (translation initiation factor eIF4G)
- TIF4632 (translation initiation factor eIF4G)
- TIF5 (translation initiation factor eIF5)
- TRZ1 (tRNase Z)
- UBC9 (E2 SUMO-conjugating protein UBC9)
- UPF3 (Upf3p)
- YRA1 (RNA-binding protein YRA1)

Set: RNA transport
